# pyrroline-2-carboxylate reductase activity

Organism: Rattus norvegicus
Source: Gene Ontology annotations
Aspect: molecular function
Evidence codes: IEA electronic annotation

Catalysis of the reaction: L-proline + NAD(P)+ = 1-pyrroline-2-carboxylate + NAD(P)H + H+.

Genes annotated directly (1):
- Crym (crystallin, mu): enables, IEA

Identifier: GO:0050241
Parent terms: is a oxidoreductase activity, acting on the CH-NH group of donors, NAD or NADP as acceptor
